Organism: Rattus norvegicus
Source: Gene Ontology annotations
Aspect: biological process
Evidence codes: IBA biological aspect of ancestor; IEA electronic annotation; IMP mutant phenotype; ISO sequence orthology

Genes annotated directly (2):
- Acod1 (aconitate decarboxylase 1): involved in, IBA; IEA; ISO
- Camp (cathelicidin antimicrobial peptide): involved in, IMP PMID:18227173

Further genes annotated to more specific terms (5):
Il17a Il17f Klk1c10 Nod2 Pgc

GO term: positive regulation of antimicrobial humoral response
Any process that activates or increases the frequency, rate, or extent of an antimicrobial humoral response.
Identifier: GO:0002760
Synonyms: up regulation of antimicrobial humoral response; up-regulation of antimicrobial humoral response; upregulation of antimicrobial humoral response
Parent terms: is a regulation of antimicrobial humoral response; is a positive regulation of response to biotic stimulus; is a positive regulation of humoral immune response; is a positive regulation of defense response; is a positive regulation of response to external stimulus
Regulates: positively regulates antimicrobial humoral response
Child terms with annotated genes: positive regulation of antimicrobial peptide production (5)
